Organism: Homo sapiens
Source: Harmonizome dataset GO Cellular Component Annotations 2023
Set type: cellular component
Association: gene-cellular component associations from curated gene annotations
Measurement: association by literature curation

Genes (317):
A1BG, A2M, ACAA1, ACLY, ACTN1, ACTN2, ACTN4, ACTR10, ACTR1B, ACTR2, AGA, AGL, AHSG, ALAD, ALB, ALDOA, ALDOC, ALOX5, AMH, AMPD3, ANXA2, AOC1, APAF1, APOA1, APOH,
APOOL, APP, APRT, ARG1, ARHGAP45, ARHGAP9, ARMC8, ARPC5, ARSA, ARSB, ATG7, AZU1, B2M, BIN2, BPI, C1orf35, C3, C6orf120, CAB39, CAMP, CAND1, CANT1, CAT, CCT2, CCT8,
CDA, CDC37L1, CEP290, CFD, CFP, CHI3L1, CHIT1, CLEC3B, CLU, CNN2, COMMD9, COTL1, CPPED1, CRACR2A, CREG1, CRISP3, CRISPLD2, CSNK2B, CSTB, CTSA, CTSC, CTSD, CTSG, CTSH, CTSW,
CTSZ, CXCL1, CYB5R3, CYFIP1, CYRIB, DBH, DBNL, DDX3X, DEFA1, DEFA3, DEFA4, DEFA5, DERA, DNAJC3, DNASE1L1, DOCK2, DPP7, DSN1, DYNC1H1, DYNLT1, ECM1, EEF1A1, EEF2, EGF, ELANE,
EPX, ERP44, F13A1, F3, F5, F8, FABP5, FAF2, FAM3C, FCN1, FERMT3, FGA, FGB, FGG, FGR, FN1, FOLR3, FRK, FTL, FUCA1, FUCA2, GALNS, GAS6, GCA, GCG,
GDI2, GGH, GHDC, GHRL, GIP, GLA, GLB1, GM2A, GMFG, GNS, GPI, GRN, GRP, GSDMD, GSN, GSTP1, GTPBP2, GUSB, GYG1, HEBP2, HEXB, HGF, HK3, HMGB1, HP,
HPSE, HRNR, HSP90AA1, HSP90AB1, HSPA6, HSPA8, HUWE1, IDH1, IGF1, IGF2, ILF2, IMPDH1, IMPDH2, INS, ISLR, IST1, ITIH3, ITIH4, JUP, KNG1, KPNB1, LCN2, LEFTY2, LGALS13, LGALS3BP,
LRG1, LRRC7, LTF, LYZ, MAGED2, MAN2B1, MAPK1, MAPK14, MMP8, MMRN1, MNDA, MPO, MVP, NAPRT, NEU1, NFKB1, NHLRC2, NHLRC3, NIT2, NME2, NPC2, NRG1, OLA1, OLFM4, ORM1,
ORM2, OSCAR, OSTF1, PA2G4, PADI2, PAFAH1B2, PCSK1, PCYOX1L, PDGFA, PDGFB, PDXK, PF4, PFKL, PGAM1, PGLYRP1, PGM2, PITX3, PKM, PLG, PNP, POMC, PPBP, PPIA, PPIE, PRDX4,
PRDX6, PRG3, PRKCD, PROS1, PRSS2, PRSS57, PRSS8, PRTN3, PSMA2, PSMA5, PSMB1, PSMB7, PSMC2, PSMC3, PSMD1, PSMD11, PSMD12, PSMD13, PSMD14, PSMD2, PSMD3, PSMD6, PSMD7, PTGES2, PTPN6,
PYCARD, PYGB, PYGL, QPCT, QSOX1, RAB27A, RARRES2, RETN, RNASE2, RNASE3, RNASET2, ROCK1, S100A11, S100A12, S100A7, S100A8, S100A9, S100P, SCCPDH, SDCBP, SELENOP, SERPINA1, SERPINA3, SERPINA4, SERPINB1,
SERPINB3, SERPINE1, SERPINF2, SERPING1, SGCG, SLC18A1, SLPI, SPARC, SPP2, SPTAN1, SRGN, SRP14, STK11IP, TADA2A, TCN1, TEX264, TGFB1, TGFB2, TGFB3, THBS1, TIMP1, TIMP2, TIMP3, TMSB4X, TOLLIP,
TOR4A, TRAPPC1, TTR, TUBB2A, TUBB4B, TXNDC5, UNC13D, VCL, VCP, VEGFA, VEGFB, VEGFC, VEGFD, VTI1B, VWF, XRCC5, XRCC6

Gene list: secretory granule lumen
The volume enclosed by the membrane of a secretory granule. (Gene Ontology, GO_0034774)
Link: http://amigo.geneontology.org/amigo/term/GO:0034774
